Gene list: phosphatidylinositol bisphosphate binding (GO:1902936)
Species: Caenorhabditis elegans
Database: WormEnrichr library GO Molecular Function GeneRIF Predicted zscore
Set type: genes predicted for the term from their co-expression with genes already linked to it

Genes (200):
T12D8.9, abt-4, hgap-2, K02F3.2, B0303.11, kdin-1, pde-6, unc-53, srap-1, aagr-2, kcc-2, ppk-3, math-3, tbc-14, fozi-1, unc-89, prk-1, unk-1, C15H9.4, erm-1, zmp-4, dnbp-1, hum-1, mth-1, lec-1,
pmt-1, aakg-1, pgm-1, R31.2, ketn-1, pod-2, him-4, hif-1, nhx-8, T02C5.1, eat-17, hir-1, dapk-1, F40F8.5, K02D10.1, gpdh-3, ZK121.2, ptr-13, R148.3, pfas-1, clh-1, F09F7.5, mak-1, hxk-2, egl-10,
Y71G10AR.4, bre-3, F56D5.6, Y39A1A.22, itr-1, lfe-2, sec-24.1, Y43C5A.2, irg-7, eat-6, ncr-1, emb-8, ptr-8, F32B5.6, catp-7, cpna-1, F55H12.3, atn-1, T21C9.6, C33D9.3, drh-2, fard-1, rig-6, ace-2, vab-19,
ifo-1, gck-4, agef-1, hrg-11.2, T23F2.2, pgp-11, nkb-1, faah-2, ogdh-1, mbl-1, tub-2, cest-26, sma-10, epg-5, nhr-27, tyr-6, dec-7, sma-4, smp-2, F25B5.3, vha-6, math-27, rbc-1, ptpn-22, vhp-1,
bli-3, mca-3, C34F6.10, F28C1.3, unc-116, pmp-4, mlk-1, bar-1, F41C3.2, hum-8, pyc-1, mop-25.1, Y70G10A.3, ctsa-2, spl-3, F07A11.4, gcy-28, rskn-2, hda-4, cest-32, maph-1.1, T19D12.2, nxf-1, tax-6, hrg-11.3,
nhr-5, msi-1, klf-1, lec-5, camt-1, azin-1, F13D2.1, pqn-22, itx-1, F46G10.2, fshr-1, pes-7, vab-10, pezo-1, nep-2, let-805, par-1, kola-5, cdap-2, bcat-1, pld-1, cpna-2, gon-1, M04C3.1, hpo-34,
kcc-1, H10D12.2, R09H10.5, ZK470.2, tps-2, asp-5, Y47G6A.5, tat-1, egl-4, eps-8, daf-2, cebp-1, mnk-1, D2030.2, dct-6, rme-1, gei-1, adt-2, plc-2, ipla-7, ipgm-1, tep-1, F31F7.1, egl-8, nhl-1,
nep-17, wdr-62, C34B4.2, ampd-1, ptr-21, C18B2.5, skn-1, ets-4, elo-3, pitr-1, klp-4, csq-1, kola-2, Y102A11A.3, alh-3, F46H5.7, pad-1, C36B1.9, trak-1, math-26, akap-1, pgp-3, lrp-1, C44H9.5, obr-1
